Buthus israelis: curated Gene Ontology annotations
Source: UniProt-GOA
Evidence codes: EXP inferred from experiment; ISS sequence or structural similarity

extracellular region (cellular component, GO:0005576)
- B8XH01 (Lipolysis-activating peptide 1-alpha chain): located in, ISS
- B8XGZ8 (Lipolysis-activating peptide 1-beta chain): located in, ISS
- P0C908 (Potassium channel toxin alpha-KTx 3.10): located in, EXP PMID:17490656
